Transcription factor: Mal1 (malaria resistance)
Species: Mus musculus
Database: TransmiR v3, literature

Regulated microRNAs, direction not stated (1):
- mmu-mir-142: PMID 22958478
